Organism: Homo sapiens
Source: ChEA3 tissue library, brain
Content: genes co-expressed with the factor in samples of this tissue

Co-expressed genes (300):
WTAP, SRSF3, EIF2S1, ARRDC3, EIF4E, NDC80, ARID2, LDHAL6CP, STMN1, KIF18A, TTK, RP11-572P18.1, TLK1, MRPL42, HMGB1, NUSAP1, ARL6IP1, PPP2R5C, TMEM33, ETNK1, MORF4L1, CAPZA1, HAT1, MARCKS, PPP1CB,
BZW1, HTN3, SEPTIN7, RPL7, NUP107, KIF11, KIF20B, CALM2, MAPK1IP1L, CDK1, ZNF702P, TECRL, ATOSA, CEP95, SLC5A1, AEBP2, LCLAT1, THUMPD1, BARD1, OPHN1, SLC35F1, SRSF6, CCND2, CENPK, NHSL1,
LDHB, SNRPGP10, THOC2, ARB2A, PHIP, MIER1, CSNK1A1, DCUN1D1, RP11-153M7.3, C3orf70, IGHV3OR16-12, SRGAP2C, SAR1A, PGGT1B, H3-3B, PSMA2, HMGN2, KNL1, FAM171B, MCTP2, KRT18P33, ZNF286A, CIP2A, XRCC4, CKS2,
GNAI3, HTRA4, SRSF10, FAM76A, TOP2A, PSMC6, GPBP1, REST, MARCHF7, HIBCH, STRN3, SET, PAPOLA, ANP32E, ORC4, NUF2, FBXW12, MPPED2, KRT72, RDX, ASPM, DDX5, RP11-460G11.2, SLC30A7, TMEM209,
RP4-635E18.9, ZNF22, TCF4, MMS22L, ZNF518B, IFT81, SDCBP, ZNF644, NXNL2, PDCD4, TOB1, DCLRE1C, OR7C2, ARF6, HBP1, HTN1, RBPJ, PRIM1, FANCM, TRIM59, NFIB, BAG4, RNF13, RAD51AP1, AP002962.1,
RAP2C, VTA1, FOXG1, MRPL50, TBL1XR1, POTEC, BNIP3L, PCMTD2, RP11-275A14.1, FNIP1, SYNE2, PSMA4, C18orf54, TEX10, BRCA2, AURKB, PTPRG, H2AZ1, MARCHF6, NFIA, ACP6, DDX3X, TMTC3, PAFAH1B2, POGLUT1,
REXO1L1P, CENPE, CEP70, CSTF1, PARP15, SMC2, POLR2K, FCN2, PPP1R12A, EIF4EP1, RP11-500M8.7, FBXO3, FAM111A, CASP2, ZNF146, PRKD3, JMJD1C, AC006987.6, C6orf62, UBE2W, WNK3, ZEB1, LDHA, CETN3, ZNF439,
SH3BGRL, GTF2E1, TRA2A, RDH16, RP11-749H20.3, TMEM182, ALPK1, RRM1, SEC22B, ZNF451, TATDN1, SLC25A6P2, ACSM2B, IAH1, KLHL28, HNRNPH1, PTBP2, MTCYBP22, ITGB3BP, HSPE1-MOB4, ARHGAP15, CFAP69, PAN3, LARP4, PGM3,
ECT2, RAD52, PTEN, WEE1, ZGRF1, SLC22A16, ZNF292, UBA3, NUP43, ARID4A, TMEM263, CYSLTR1, TIA1, KIF23, ANKRD10, MSH2, ELMOD2, ZMYM1, CTC-359D24.3, SFT2D2, RANBP17, PEX2, IQCF3, CNOT2, MDM4,
MOB1A, MELK, BNIP2, RAD54B, ICE2, TSC22D2, PDS5B, UBA6, KIR3DX1, GPRASP3, CHD9, RMI1, CEP152, SMC3, LINC02898, EFCAB3, RP11-453N18.1, AKR1B15, RPL21P28, OR4A14P, RBBP6, CEP162, DYNAP, CEP57, SLC39A9,
SLFN12L, HSP90AA1, GSG1, EYS, BRIP1, TCF12, CCDC82, ANAPC4, CLEC4C, SARNP, ZFAND6, MAPDA, MTPAP, PHLDA1, HMGB2, SUB1, RTKN2, CTD-2116N17.1, PCLAF, DCTN4, AMD1P4, MAP3K1, NCAPG, SRGAP2, DNTTIP2,
SMC4, CNOT9, RP11-467L19.8, DCUN1D4, PUS7L, SBNO1, EPPIN, THUMPD3P1, AQR, ZNF486, ZC3H11D, WDR36, CPAP, UBE2T, CEP112, NBEAL1, PPIP5K2, ARHGEF35, OCLN, IGDCC4, BET1, TMPO, CHP1, CKAP2, ZNF195

Transcription factor: NFYB (nuclear transcription factor Y subunit beta)
